Organism: Homo sapiens
Source: Enrichr library Virus-Host PPI P-HIPSTer 2020
Set type: human proteins that interact, or are predicted to interact, with a virus or viral protein
Resource: http://phipster.org/

Genes (17):
APP B2M CD8A CSNK2A1 CTNNB1 ELAVL1 ESR1 FN1 GRB2 NPM1 PFAS SRC STAT1 STAT3 SUMO2 TP53 UBD

Gene list: Human adenovirus 1 E4 ORF3
